# SEBOX (SEBOX homeobox)

Organism: Homo sapiens
Source: ChEA3 tissue library, osteoblast
Content: genes co-expressed with the factor in samples of this tissue

Co-expressed genes (300):
RP11-43D4.2, RP11-142L1.3, POLR3DP1, RP11-3K24.3, STON2, EVI2A, SHOC1, CHCHD4P5, OMG, RP11-272L13.4, RP11-277I20.2, CTD-2008O4.1, HSBP1P1, H4C4, SLC25A47P1, NFU1P2, TRAPPC2P2, H2AC21, RAB37, RIMBP3C, PRR13P1, RP4-777G9.1, AC000367.1, MTRNR2L10, ELOBP4,
RP11-144O23.22, RP11-81B10.2, HLA-Z, FRRS1, RPS3AP42, AP000857.2, TMEM14EP, PLCG2, RP11-410C4.2, SNX2P2, AC005086.3, RP11-21M7.2, OR3D1P, RPS26P5, AC083875.2, H1-5, DYNC2H1, RP11-307N16.6, ZNF442, MTSS1, FMO3, CTB-159G17.4, SMG1P3, KCNJ13, IL7,
AC004945.1, TNRC6B, ZNF460, FNIP1, BMS1P22, AL358113.1, EIF4E2P1, RP11-201O14.1, DNAH7, H2BC3, HSPD1P11, MKRN5P, MTRNR2L1, H2AC4, RP1-34B20.21, SNRPGP18, NOTCH2NLA, AC093084.1, H4C5, TAS2R9, RP11-176H8.1, HLA-DPB2, MARK2P8, TNPO1P1, RP1-27C22.1,
H1-4, AC121251.1, RP11-320P11.1, RPS16P5, RP1-102G20.4, RP11-8L18.3, RP11-170N16.2, TRIM17, RSU1P3, RP11-420B22.2, RP11-673D15.7, USH2A, H4C6, RP11-322D14.1, MTRNR2L13, AP000769.1, ILF2P1, H4C16, RTL1, RP11-613M10.8, GPR137C, H2BC13, SPATA31G1, ZNF557, DIP2C-AS1,
MTRNR2L8, MTRNR2L12, TAS2R30, H2BC4, H4C2, KCND2, RPL36AP48, DDX18P5, RP11-532F6.2, RP11-393I2.2, CTB-20D2.1, SMG1P1, VNN3P, ZNF490, RP11-5N19.3, INSIG1, ZBTB20, RP11-666A8.11, H4C3, KLHL24, ANKRD30BL, DNM1P47, UHRF2P1, MAPK9, EML2,
RP11-2J18.1, H2AC20, H2BC10, RP4-809F4.1, GPR22, H2AC17, RP11-19G24.2, RP11-795J1.2, AC004076.9, RP11-16E23.4, H2AC15, RP11-430H12.2, AC007327.6, APLF, GUSBP9, RP11-208G20.3, AC016549.1, PPEF2, KATNBL1P2, APOBEC4, AMFR, ANAPC10P1, PHB1P2, DSE, RP11-768G7.1,
PRDM5, STK17B, RP11-453N18.1, RPL3P6, FAM133CP, H2AC12, PCDHGB8P, LHFPL5, H2AC14, TATDN1P1, VPS13C, RP13-461N9.2, SLCO4C1, RNF169, RP11-272L13.2, RP11-211A18.1, TENM4, CEP295NL, RBM15, ZSWIM1, FBXW7, RPL17P17, CCDC144CP, GDAP2, TBL1XR1,
CTC-527H23.1, RP11-162A12.3, B3GALNT1P1, FAM204CP, RP11-454F8.2, RP11-329J18.4, H2AC7, RPL7P52, RP11-475D10.5, POU5F2, OR12D3, ZNF121, IPO8P1, LRRTM2, KIAA0825, SLC1A6, RP11-180I4.1, CFL1P3, AC003989.4, BLID, BICC1, INSR, ZNF141, RP11-124L9.1, RP11-631M6.3,
TRAJ5, RP11-384L8.2, RELL1, ACSM5, PCDHGB9P, PLLP, RPL18P10, PPP1R17, KRT8P44, DUTP7, NIP7P3, MTCYBP32, AC074375.1, AC096921.2, RLIMP1, POMK, GPR18, ANKRD36C, AP004290.1, DSEL, PLEKHA5, SUMO2P8, RP11-687F6.4, SMG1P4, RP3-453I5.2,
TULP4, BTBD18, PCNAP1, KRT18P12, NXNL2, MRPL37P1, GNG10P1, H2AC13, TOR1AIP2, CATSPERT, PTPRS, DAOA, HERC1, LPIN1, BIRC6, RP5-916O11.3, B3GAT1, RP11-157K17.5, RP4-728D4.3, DDX3P2, OR7E13P, AC003989.3, MAGI2, ZBED6, CCDC171,
RP11-1J11.1, HMGB1P23, SMIM5, RP11-9J18.1, CSPG4P11, H2BC15, KLHL11, EYA1, RP11-193I22.2, SUMO2P14, KANSL1L, ZNF415P1, RP11-288K12.1, C19orf67, LARP4P, AP000925.2, TIGD1, NEK10, CCDC7, RP11-226E21.4, RALGAPA1P1, H3C3, LONRF2P1, ZNF805, PELI2,
RP11-296O14.2, USP3, ANKRD44, MGA, RP11-397P13.6, H3C10, AC069063.2, TCP11L2, DYNAP, SEPTIN7P6, ATP8A2P2, PHF3, ERVFRD-1, COX6CP15, GS1-165B14.2, ICA1L, KRT18P31, GCSAML, PTP4A1P3, TXLNA, LRRC37A15P, LINGO3, RPL21P23, DYRK1A, RP11-57B24.2
